Gene list: neural tube development
Species: Homo sapiens
Database: Harmonizome dataset GO Biological Process Annotations 2023
Description: The process whose specific outcome is the progression of the neural tube over time, from its formation to the mature structure. The mature structure of the neural tube exists when the tube has been segmented into the forebrain, midbrain, hindbrain and spinal cord regions. In addition neural crest has budded away from the epithelium. (Gene Ontology, GO_0021915)
Link: http://amigo.geneontology.org/amigo/term/GO_0021915
Set type: biological process
Association: gene-biological process associations from curated gene annotations
Measurement: association by literature curation

Genes (18):
ALDH1A2, ARL13B, DACT1, DVL1, FUZ, GRHL2, HES5, INTU, PKD1, PKD2, PROX1, PTCH1, SLC39A12, STIL, TGFB1, TRIM71, WDPCP, ZNF358
